# polytene chromosome

Organism: Caenorhabditis elegans
Source: Gene Ontology annotations
Aspect: cellular component
Evidence codes: IBA biological aspect of ancestor; IEA electronic annotation

A type of chromosome in a polyploid cell, formed when multiple copies of homologous chromosomes are aligned side by side to give a giant chromosome in which distinct chromosome bands are readily visible.

Genes annotated directly (2):
- set-1 (Histone-lysine N-methyltransferase set-1;SET domain-containing protein): is active in, IBA
- set-16 (PHD-type domain-containing protein): located in, IEA

Identifier: GO:0005700
Parent terms: is a chromosome
